# lysosomal acid lipase deficiency

Organism: Mus musculus
Source: Alliance of Genome Resources disease annotations
Evidence codes: TAS traceable author statement

A lipid storage disease characterized by dyslipidemia and accumulation of cholesteryl esters and triglycerides within various organs that has material basis in homozygous or compound heterozygous mutation in the LIPA gene on chromosome 10q23.31.

Associated genes (1):
- Lipa (lipase A, lysosomal acid type): implicated, TAS (Lipa<tm1Hodu>) PMID:9700186

Further genes annotated to more specific terms (1):
Tspo

Identifier: DOID:0080217
Synonyms: acid cholesteryl ester hydrolase deficiency, type 2; acid lipase disease; CESD; cholesterol ester hydrolase deficiency; LAL-D; LAL deficiency
Parent terms: is a autosomal recessive disease; is a lipid storage disease
Child terms with annotated genes: Wolman disease (1); cholesterol ester storage disease (2)
